L-methionine transmembrane transporter activity (GO:0015191)
Homo sapiens, miEAA, GO Annotations indirect mature

microRNAs (67):
- hsa-miR-507
- hsa-miR-1273h-3p
- hsa-miR-6845-3p
- hsa-miR-4258
- hsa-miR-5091
- hsa-miR-1343-3p
- hsa-miR-6761-5p
- hsa-miR-5697
- hsa-miR-1228-3p
- hsa-miR-204-5p
- hsa-miR-877-3p
- hsa-miR-3678-3p
- hsa-miR-6727-3p
- hsa-miR-493-3p
- hsa-miR-5008-5p
- hsa-miR-4329
- hsa-miR-6516-5p
- hsa-miR-4685-3p
- hsa-miR-1307-3p
- hsa-miR-4638-5p
- hsa-miR-3680-3p
- hsa-miR-6749-3p
- hsa-miR-365b-5p
- hsa-miR-4251
- hsa-miR-4257
- hsa-miR-3199
- hsa-miR-2276-3p
- hsa-miR-8052
- hsa-miR-1247-3p
- hsa-miR-4287
- hsa-miR-4279
- hsa-miR-1238-3p
- hsa-miR-6742-3p
- hsa-miR-450b-5p
- hsa-miR-150-5p
- hsa-miR-6783-3p
- hsa-miR-6832-3p
- hsa-miR-1304-3p
- hsa-miR-564
- hsa-miR-365a-5p
- hsa-miR-7151-3p
- hsa-miR-4303
- hsa-miR-139-3p
- hsa-miR-6792-3p
- hsa-miR-6778-3p
- hsa-miR-4691-5p
- hsa-miR-6890-3p
- hsa-miR-4438
- hsa-miR-6852-5p
- hsa-miR-6770-5p
- hsa-miR-6814-5p
- hsa-miR-1976
- hsa-miR-4722-3p
- hsa-miR-939-3p
- hsa-miR-4284
- hsa-miR-4485-5p
- hsa-miR-6741-3p
- hsa-miR-3124-3p
- hsa-miR-1253
- hsa-miR-7110-3p
- hsa-miR-557
- hsa-miR-1281
- hsa-miR-6747-3p
- hsa-miR-377-3p
- hsa-miR-211-5p
- hsa-miR-562
- hsa-miR-3182
